lipoprotein biosynthetic process
Danio rerio, ZFIN single-gene phenotypes, by affected structure or process

The chemical reactions and pathways resulting in the formation of any conjugated, water-soluble protein in which the covalently attached nonprotein group consists of a lipid or lipids.

Identifier: GO:0042158
Synonyms: lipoprotein anabolism; lipoprotein biosynthesis; lipoprotein formation; lipoprotein synthesis
Parent terms: is a macromolecule biosynthetic process; is a lipoprotein metabolic process
Child terms with annotated genes: protein lipidation (1)
Aspect: biological process

Genes whose perturbation gives this phenotype (1):
- mttp (microsomal triglyceride transfer protein): (disrupted) mttp<y79/y79> ZDB-PUB-140513-14

Further genes annotated to more specific terms (1):
- porcn (porcupine O-acyltransferase)
